Organism: Mus musculus
Source: Gene Ontology annotations
Aspect: molecular function
Evidence codes: IEA electronic annotation

Genes annotated directly (1):
- Aicda (activation-induced cytidine deaminase): enables, IEA

Further genes annotated to more specific terms (26):
- Lacc1 (laccase domain containing 1)
- Pycr3 (pyrroline-5-carboxylate reductase 3)
- Adat2 (adenosine deaminase, tRNA-specific 2)
- Adarb1 (adenosine deaminase, RNA-specific, B1)
- Adad2 (adenosine deaminase domain containing 2)
- Adad1 (adenosine deaminase domain containing 1)
- Gch1 (GTP cyclohydrolase 1)
- Gda (guanine deaminase)
- Adarb2 (adenosine deaminase, RNA-specific, B2)
- Apobec3 (apolipoprotein B mRNA editing enzyme, catalytic polypeptide 3)
- Cda (cytidine deaminase)
- Apobec1 (apolipoprotein B mRNA editing enzyme, catalytic polypeptide 1)
- Adar (adenosine deaminase, RNA-specific)
- Ada (adenosine deaminase)
- Cdadc1 (cytidine and dCMP deaminase domain containing 1)
- Mthfd2l (methylenetetrahydrofolate dehydrogenase (NADP+ dependent) 2-like)
- Ampd3 (adenosine monophosphate deaminase 3)
- Atic (5-aminoimidazole-4-carboxamide ribonucleotide formyltransferase/IMP cyclohydrolase)
- Mthfd2 (methylenetetrahydrofolate dehydrogenase (NAD+ dependent), methenyltetrahydrofolate cyclohydrolase)
- Dctd (dCMP deaminase)
- Ampd2 (adenosine monophosphate deaminase 2)
- Adat1 (adenosine deaminase, tRNA-specific 1)
- Apobec2 (apolipoprotein B mRNA editing enzyme, catalytic polypeptide 2)
- Mapda (N6-Methyl-AMP deaminase)
- Ampd1 (adenosine monophosphate deaminase 1)
- Mthfd1 (methylenetetrahydrofolate dehydrogenase (NADP+ dependent), methenyltetrahydrofolate cyclohydrolase, formyltetrahydrofolate synthase)

GO term: hydrolase activity, acting on carbon-nitrogen (but not peptide) bonds, in cyclic amidines
Catalysis of the hydrolysis of any non-peptide carbon-nitrogen bond in a cyclic amidine, a compound of the form R-C(=NH)-NH2.
Identifier: GO:0016814
Parent terms: is a hydrolase activity, acting on carbon-nitrogen (but not peptide) bonds
Child terms with annotated genes: adenosine deaminase activity (10); cytidine deaminase activity (7); dCMP deaminase activity (2); dCTP deaminase activity (1); guanine deaminase activity (1); cyclohydrolase activity (5); 2'-deoxyadenosine deaminase activity (1); adenosine-phosphate deaminase activity (3)
